ubiquitin conjugating enzyme complex
Rattus norvegicus, Gene Ontology annotations

Any complex that possesses ubiquitin conjugating enzyme activity.

Identifier: GO:0031371
Parent terms: is a intracellular protein-containing complex; is a transferase complex
Child terms with annotated genes: UBC13-MMS2 complex (4); HULC complex (5)
Aspect: cellular component
Evidence codes: IBA biological aspect of ancestor; ISO sequence orthology

Genes annotated directly (4):
- Ube2n (ubiquitin-conjugating enzyme E2N): part of, ISO
- Ube2v2 (ubiquitin conjugating enzyme E2 V2): part of, IBA
- Ube2v1l1 (ubiquitin conjugating enzyme E2 V1 like 1): part of, ISO
- Ube2v1 (ubiquitin conjugating enzyme E2 V1): part of, ISO

Further genes annotated to more specific terms (5):
- Rnf20 (ring finger protein 20)
- Rnf40 (ring finger protein 40)
- Ube2a (ubiquitin-conjugating enzyme E2A)
- Ube2b (ubiquitin-conjugating enzyme E2B)
- Ube2u (ubiquitin conjugating enzyme E2 U)
